# alpha-1,6-mannosyltransferase activity

Organism: Candida albicans SC5314
Source: Gene Ontology annotations
Aspect: molecular function
Evidence codes: IBA biological aspect of ancestor; IDA direct assay

Catalysis of the transfer of a mannose residue to an oligosaccharide, forming an alpha-(1->6) linkage.

Genes annotated directly (1):
- MNN10 (alpha-1,6-mannosyltransferase): enables, IDA PMID:27144456

Genes annotated directly: enables, IBA (4):
OCH1, HOC1, MNN11, ECM39

Genes annotated directly: contributes to, IBA (4):
CAALFM_C602940CA, ANP1, MNN9, VAN1

Identifier: GO:0000009
Synonyms: 1,6-alpha-mannosyltransferase activity
Parent terms: is a mannosyltransferase activity
Child terms with annotated genes: initiation-specific glycolipid 1,6-alpha-mannosyltransferase activity (1)
